Organism: Bos taurus
Source: Gene Ontology annotations
Aspect: biological process
Evidence codes: IEA electronic annotation; ISS sequence or structural similarity

Genes annotated directly (2):
- CFTR (CF transmembrane conductance regulator): involved in, ISS
- SLC26A3 (solute carrier family 26 member 3): involved in, IEA

Further genes annotated to more specific terms (3):
- CLN3 (CLN3 lysosomal/endosomal transmembrane protein, battenin)
- SLC7A11 (solute carrier family 7 member 11)
- TMEM175 (transmembrane protein 175)

GO term: intracellular pH elevation
Any process that increases the internal pH of a cell, corresponding to a decrease in hydrogen ion concentration.
Identifier: GO:0051454
Synonyms: cell pH elevation; cellular alkalinization; elevation of cellular pH; intracellular alkalinization; pH elevation in cell
Parent terms: is a regulation of intracellular pH
Child terms with annotated genes: lysosomal lumen pH elevation (3)
